Gene set: missing gonad arms WBPhenotype:0002207
Species: Caenorhabditis elegans
Database: WormEnrichr library Phenotypes WormBase 2018
Set type: genes associated with a phenotype

Genes (9):
- B0286.1 (uncharacterized protein)
- cyd-1 (G1/S-specific cyclin-D)
- cyk-1 (WAPL domain-containing protein)
- dsh-2 (DiSHevelled related)
- fkh-6 (Forkhead transcription factor fkh-6)
- hmg-1.2 (High mobility group protein 1.2)
- lin-17 (Frizzled-4)
- pop-1 (Protein pop-1)
- sys-1 (Beta-catenin homolog sys-1)
